Organism: Homo sapiens
Source: Harmonizome dataset TISSUES Text-mining Tissue Protein Expression Evidence Scores
Set type: tissue
Association: protein-tissue associations from automated text-mining of biomedical literature
Measurement: association by text-mining

Genes (8):
- GOPC (golgi associated PDZ and coiled-coil motif containing)
- SPATA19 (spermatogenesis associated 19)
- RPL13A (ribosomal protein L13a)
- LRP8 (LDL receptor related protein 8)
- AGAP2 (ArfGAP with GTPase domain, ankyrin repeat and PH domain 2)
- ACR (acrosin)
- GPX4 (glutathione peroxidase 4)
- MSH6 (mutS homolog 6)

Gene list: implantation fossa
At the base of the head is a ball-and-socket articulation which serves to attach the neck and the rest of the spermatozoon to the head. (BRENDA Tissue and Enzyme Source Ontology, BTO_0005100)
